Organism: Mus musculus
Source: RegNetwork

Targets (25):
Agt, App, Axin1, Cftr, Csf1r, Dvl2, Dvl3, Eps15, Eps15l1, Fos, Gata6, Grb2, Ifng, Irf8, Itgb1, Itsn1, Ldlr, Lrp2, Map3k7, Necap1, Nostrin, Pias2, Sh3kbp1, Tsc22d3, Vegfa

Regulator: Dab2 (disabled 2, mitogen-responsive phosphoprotein)
